# H+

Organism: Homo sapiens
Source: Harmonizome dataset DGIdb Drug Targets 2026
Set type: drug
Association: protein-drug associations by data aggregation and curation
Measurement: association by data aggregation

Genes (13):
- TRPM7 (transient receptor potential cation channel subfamily M member 7)
- KCNJ14 (potassium inwardly rectifying channel subfamily J member 14)
- ZACN (zinc activated ion channel)
- TRPM6 (transient receptor potential cation channel subfamily M member 6)
- ASIC2 (acid sensing ion channel subunit 2)
- TRPM5 (transient receptor potential cation channel subfamily M member 5)
- KCNJ4 (potassium inwardly rectifying channel subfamily J member 4)
- ASIC3 (acid sensing ion channel subunit 3)
- TRPM2 (transient receptor potential cation channel subfamily M member 2)
- ASIC1 (acid sensing ion channel subunit 1)
- GLRA1 (glycine receptor alpha 1)
- TRPC6 (transient receptor potential cation channel subfamily C member 6)
- TRPV1 (transient receptor potential cation channel subfamily V member 1)

Link: https://dgidb.org/results?searchType=drug&searchTerms=H+
